# syphilis

Organism: Xenopus tropicalis
Source: Alliance of Genome Resources disease annotations
Evidence codes: IEA electronic annotation

A primary bacterial infectious disease that is a sexually transmitted systemic disease, has material basis in Treponema pallidum subsp pallidum, which is transmitted by sexual contact, transmitted by blood product transfusion, transmitted by congenital method from mother to fetus or transmitted by contact with infectious lesions. If left untreated, produces chancres, rashes, and systemic lesions in a clinical course with three stages continued over many years.

Associated genes (10):
- xilr2 (Ig-like receptor 2): implicated via orthology, IEA based on KIR3DS1 (Hsa)
- cxcl8b.2 (C-X-C motif chemokine ligand 8b gene 2): marker via orthology, IEA based on CXCL8 (Hsa)
- xilr1 (Ig-like receptor 1): implicated via orthology, IEA based on KIR3DS1 (Hsa)
- cxcl8a.2 (C-X-C motif chemokine ligand 8a gene 2): marker via orthology, IEA based on CXCL8 (Hsa)
- cxcl8a (C-X-C motif chemokine ligand 8a gene 1): marker via orthology, IEA based on CXCL8 (Hsa)
- ccr2 (chemokine (C-C motif) receptor 2): marker via orthology, IEA based on CCR5 (Hsa)
- cxcl2 (C-X-C motif chemokine ligand 2): marker via orthology, IEA based on CXCL8 (Hsa)
- foxp3 (forkhead box P3): marker via orthology, IEA based on FOXP3 (Hsa)
- nefl (neurofilament light chain): marker via orthology, IEA based on NEFL (Hsa)
- trem2 (triggering receptor expressed on myeloid cells 2): marker via orthology, IEA based on TREM2 (Hsa)

Identifier: DOID:4166
Synonyms: chancre; chancres; great pox; syphilitic chancre
Parent terms: is a primary bacterial infectious disease; is a Treponemal Infections; is a Bacterial Sexually Transmitted Diseases
